Slc2a13
Mus musculus, miEAA, miRTarBase mature

microRNAs (3):
mmu-miR-758-3p, mmu-miR-26a-5p, mmu-miR-541-5p
